Bone morphogenetic protein 2 (BMP2)
Therapeutic Target Database, clinical trial target

Gene: BMP2
Synonyms: Bone morphogenetic protein 2A; BMP2A; BMP-2A; BMP-2
Class: Growth factor
Function: Stimulates the differentiation of myoblasts into osteoblasts via the EIF2AK3-EIF2A- ATF4 pathway. BMP2 activation of EIF2AK3 stimulates phosphorylation of EIF2A which leads to increased expression of ATF4 which plays a central role in osteoblast differentiation. In addition stimulates TMEM119, which upregulates the expression of ATF4. Induces cartilage and bone formation.

Drugs by highest clinical status
Phase 3: DWP-431 (modulator)
